Organism: Homo sapiens
Source: Human Phenotype Ontology gene annotations

Genes with this phenotype in their diseases (1):
- DHH (desert hedgehog signaling molecule): 46,XY sex reversal 7 (OMIM:233420, 6/6)

Phenotype: Gonadal dysgenesis, male
Unusual gonadal development in a person with a 46,XY male karyotype, leading to an unassigned sex differentiation.
Identifier: HP:0008668
Synonyms: 46,xy gonadal dysgenesis
Parent terms: is a Gonadal dysgenesis
